reserpine
Homo sapiens, DrugCentral

Targets (13):
- ABCB1 (ATP binding cassette subfamily B member 1): pKi 7; transporter
- ABCG2 (ATP binding cassette subfamily G member 2 (JR blood group)): pIC50 4.58; transporter
- DRD1 (dopamine receptor D1): pKi 5.415; gpcr
- DRD2 (dopamine receptor D2): pKi 6.232; gpcr
- DRD3 (dopamine receptor D3): pKi 6.223; gpcr
- HTR1A (5-hydroxytryptamine receptor 1A): pKi 5.737; gpcr
- OPRM1 (opioid receptor mu 1): pKi 5.773; gpcr
- SCN1A (sodium voltage-gated channel alpha subunit 1): pIC50 5.8; ion channel
- SCN2A (sodium voltage-gated channel alpha subunit 2): pIC50 5.8; ion channel
- SCN3A (sodium voltage-gated channel alpha subunit 3): pIC50 5.8; ion channel
- SLC18A1 (solute carrier family 18 member A1): inhibitor; pKi 7.45; transporter
- SLC18A2 (solute carrier family 18 member A2): inhibitor; mechanism of action; pKi 7.9; transporter
- SLC6A4 (solute carrier family 6 member 4): pKd 5.836; transporter
